RNA trimethylguanosine synthase activity (GO:0071164)
Homo sapiens, miEAA, GO Annotations indirect mature

microRNAs (40):
- hsa-miR-1247-3p
- hsa-miR-1273h-5p
- hsa-miR-1292-3p
- hsa-miR-139-5p
- hsa-miR-149-3p
- hsa-miR-1827
- hsa-miR-183-5p
- hsa-miR-25-5p
- hsa-miR-30b-3p
- hsa-miR-3192-5p
- hsa-miR-3689a-3p
- hsa-miR-3689b-3p
- hsa-miR-3689c
- hsa-miR-3689d
- hsa-miR-4327
- hsa-miR-4537
- hsa-miR-455-3p
- hsa-miR-4633-3p
- hsa-miR-4649-3p
- hsa-miR-4722-5p
- hsa-miR-4728-5p
- hsa-miR-4768-3p
- hsa-miR-490-3p
- hsa-miR-6134
- hsa-miR-6499-3p
- hsa-miR-6500-5p
- hsa-miR-6516-5p
- hsa-miR-6779-5p
- hsa-miR-6780a-5p
- hsa-miR-6785-5p
- hsa-miR-6799-5p
- hsa-miR-6808-5p
- hsa-miR-6851-5p
- hsa-miR-6874-5p
- hsa-miR-6880-5p
- hsa-miR-6883-5p
- hsa-miR-6893-5p
- hsa-miR-7106-5p
- hsa-miR-7851-3p
- hsa-miR-940
